Organism: Candida albicans SC5314
Source: Gene Ontology annotations
Aspect: biological process
Evidence codes: IEA electronic annotation; IMP mutant phenotype

Genes annotated directly (2):
- ALS1 (adhesin factor ALS1): acts upstream of or within, IMP PMID:11967069
- MUB1 (Mub1p): acts upstream of or within, IEA

GO term: positive regulation of flocculation
Any process that activates or increases the frequency, rate or extent of flocculation.
Identifier: GO:1900735
Synonyms: up regulation of flocculation; up regulation of flocculation via cell wall protein-carbohydrate interaction; up-regulation of flocculation; up-regulation of flocculation via cell wall protein-carbohydrate interaction; upregulation of flocculation; upregulation of flocculation via cell wall protein-carbohydrate interaction
Parent terms: is a positive regulation of cell-cell adhesion; is a regulation of flocculation
Regulates: positively regulates flocculation
